protein propionyltransferase activity
Homo sapiens, Gene Ontology annotations

Catalysis of the reaction: propionyl-CoA + lysine in peptide = CoA + N-propionyl-lysine-peptide.

Identifier: GO:0061920
Parent terms: is a acyltransferase activity, transferring groups other than amino-acyl groups
Aspect: molecular function
Evidence codes: IDA direct assay; IEA electronic annotation

Genes annotated directly (3):
- KAT2A (lysine acetyltransferase 2A): enables, IEA
- KAT8 (lysine acetyltransferase 8): enables, IDA PMID:29321206; IEA
- EP300 (EP300 lysine acetyltransferase): enables, IDA PMID:17267393; IEA
